Organism: Homo sapiens
Source: DisGeNET, all sources
Class: Disease or Syndrome

Score 0.1 to 0.3 (5):
- HLA-DRB1 (major histocompatibility complex, class II, DR beta 1)
- CXCR4 (C-X-C motif chemokine receptor 4)
- AFG3L2 (AFG3 like matrix AAA peptidase subunit 2)
- BTNL2 (butyrophilin like 2)
- TUBB6 (tubulin beta 6 class V)

Score below 0.1, mostly text-mined (3):
SPINK1, MMP2, MMP9

Disease: Parotitis
UMLS: C0030583
